Factor: BCL10 (BCL10 immune signaling adaptor)
Species: Homo sapiens
Database: ChIP-Atlas target genes
Method: ChIP-seq peaks within 5 kb of the transcription start site, averaged over public experiments; at most 1,000 genes are listed

Genes ranked by mean peak score (46):
- MAMDC2 (MAM domain containing 2)
- COL23A1 (collagen type XXIII alpha 1 chain)
- FRG2 (FSHD region gene 2)
- DUX4 (double homeobox 4)
- GTPBP6 (GTP binding protein 6)
- CYP4F11 (cytochrome P450 family 4 subfamily F member 11)
- SPAAR (small regulatory polypeptide of amino acid response)
- CD70 (CD70 molecule)
- MTRNR2L8 (MT-RNR2 like 8 (pseudogene))
- NGB (neuroglobin)
- C1orf198 (chromosome 1 open reading frame 198)
- DOLPP1 (dolichyldiphosphatase 1)
- FRG2C (FSHD region gene 2 family member C)
- TMEM216 (transmembrane protein 216)
- LINGO1 (leucine rich repeat and Ig domain containing 1)
- ASIP (agouti signaling protein)
- WDR24 (WD repeat domain 24)
- POM121L12 (POM121 transmembrane nucleoporin like 12)
- TMEM184A (transmembrane protein 184A)
- IST1 (IST1 factor associated with ESCRT-III)
- USP17L5 (ubiquitin specific peptidase 17 like family member 5)
- USP17L30 (ubiquitin specific peptidase 17 like family member 30)
- USP17L29 (ubiquitin specific peptidase 17 like family member 29)
- USP17L28 (ubiquitin specific peptidase 17 like family member 28)
- USP17L27 (ubiquitin specific peptidase 17 like family member 27)
- USP17L26 (ubiquitin specific peptidase 17 like family member 26)
- USP17L25 (ubiquitin specific peptidase 17 like family member 25)
- USP17L24 (ubiquitin specific peptidase 17 like family member 24)
- MTRNR2L9 (MT-RNR2 like 9 (pseudogene))
- USP30 (ubiquitin specific peptidase 30)
- ZNF195 (zinc finger protein 195)
- UCMA (upper zone of growth plate and cartilage matrix associated)
- OR2T1 (olfactory receptor family 2 subfamily T member 1)
- MTRNR2L2 (MT-RNR2 like 2 (pseudogene))
- MSH3 (mutS homolog 3)
- DHFR (dihydrofolate reductase)
- SAMHD1 (SAM and HD domain containing deoxynucleoside triphosphate triphosphohydrolase 1)
- CIMAP1D (CIMAP1 family member D)
- PARL (presenilin associated rhomboid like)
- LOC105378979 (growth/differentiation factor 3)
- ARMCX1 (armadillo repeat containing X-linked 1)
- RPS7 (ribosomal protein S7)
- CHCT1 (CHD1 helical C-terminal domain containing 1)
- NR1H2 (nuclear receptor subfamily 1 group H member 2)
- ALG10B (ALG10 alpha-1,2-glucosyltransferase B)
- DMAP1 (DNA methyltransferase 1 associated protein 1)
